# cobalamin metabolic process

Organism: Homo sapiens
Source: Harmonizome dataset GO Biological Process Annotations 2025
Set type: biological process
Association: gene-biological process associations from curated gene annotations
Measurement: association by literature curation

The chemical reactions and pathways involving cobalamin (vitamin B12), a water-soluble vitamin characterized by possession of a corrin nucleus containing a cobalt atom. (Gene Ontology, GO_0009235)

Genes (9):
ABCD4 AMN CUBN MMAA MMAB MMACHC MMADHC MTR MTRR

Link: http://amigo.geneontology.org/amigo/term/GO:0009235
